negative regulation of translational elongation
Candida tropicalis MYA-3404, Gene Ontology annotations

Any process that stops, prevents, or reduces the frequency, rate or extent of translational elongation.

Identifier: GO:0045900
Synonyms: down regulation of translational elongation; down-regulation of translational elongation; downregulation of translational elongation
Parent terms: is a regulation of translational elongation; is a negative regulation of translation
Regulates: negatively regulates translational elongation
Aspect: biological process
Evidence codes: IEA electronic annotation

Genes annotated directly (2):
- CTRG_00310 (RNA-binding signal recognition particle subunit): acts upstream of or within, IEA
- CTRG_04600 (signal recognition particle subunit): acts upstream of or within, IEA
